# NEK9 (NIMA related kinase 9)

Organism: Homo sapiens
Source: KEA3, The Kinase Library library
Content: substrates predicted from peptide-array kinase motifs

Predicted substrates (833):
ANLN, TALDO1, INF2, RTTN, EEF1G, UFL1, PTGDR2, RAPH1, CDC7, EPN1, GSTCD, AKAP6, PEG3, RBM15B, NELFE, RIPK2, PACSIN2, CDCA8, FOXO3, RAB3B, POLE, LDHAL6A, SHC1, KMT2D, MYH13,
PLEKHG1, HDGFL2, NRF1, VCL, DDX1, SH2D4B, GSTO1, BORA, ESF1, USP54, LUC7L3, TVP23B, NOP56, PTPN6, STARD8, IRS4, ATP8B1, NAMPT, SSX2IP, SPAG5, BCLAF1, LSM6, ROCK2, PKP1, VCP,
COL17A1, TAF2, PAM, MIA3, FOXO1, TBC1D5, SRPRA, KCNJ8, SMARCD3, KLF10, TC2N, TRIM28, FAM219A, APBB2, ARF4, STK38, ARHGEF3, FBXW7, LRRC45, RBM19, PCBP2, PLEKHA6, HOOK2, PIK3C2A, VASP,
H1-10, MAP2K2, CTDSPL2, SPEN, PTK2B, USP32, DGKG, PPIP5K2, SNW1, SLC18A2, COBLL1, IQSEC2, PARK7, HSPA9, KCNQ5, PHLPP1, MC4R, ZSCAN5B, PHLPP2, HNRNPLL, IRS2, PGAP6, MEPCE, BLM, ADRA1D,
RASA4B, BNIP3L, NANOG, TJP1, ASIC1, KLC2, PFKFB2, MSH6, RHPN2, TMEM238, LATS2, ANKRD17, BEGAIN, IRF5, PDLIM5, ZNF407, RBMX, TANC1, TCF20, ARHGEF11, KIAA0232, KCNJ1, AKAP13, PRKD2, CCAR2,
MAP7D3, FRYL, TUBB2B, DLG5, AGO2, RECQL, CDC42BPB, H2AX, ATG2B, PRC1, MARK2, TRA2B, RPS3, SON, WAPL, DOT1L, FOXK2, SENP1, RASA4, RANGAP1, SNX29, RASSF1, CLASP2, EPS8L1, DRD3,
DNM1L, PIAS1, PNPO, KCNAB2, WIZ, PRPF8, CDK11B, MACF1, ZFHX3, CCDC88A, GMNN, GIT1, PARD3B, TMEM74, DES, PDZK1IP1, ZMYM4, SLFN11, MTF2, LEMD3, MAP3K5, SH2D4A, CDC16, PRRC2C, MYH1,
SEMA6A, TLN1, KIF14, BEND3, STOM, MLPH, ETHE1, PEAK1, RGPD6, SPRY2, CDK7, KAT7, LAT2, DLG4, LMO7, OSBPL9, VTN, ACO1, STRA6, ARFGEF2, MUC21, RSL1D1, PPP1R3E, DNPH1, INTS3,
DAXX, PGAM2, LATS1, XPA, ARHGEF10L, SMARCA5, BANF1, H2AC6, BCR, ZSCAN5A, RSBN1L, BAIAP2L1, ARF3, GTSE1, CHAMP1, FOXJ3, LMNB2, TOP1, TCF25, TOPORS, HSPA1B, CDKN1A, TANC2, TACC3, PAK2,
FRMD8, CUX1, DSP, IRX4, RPS28, PDLIM3, ALX1, ARHGEF2, HOXA9, RHBDF2, ICOSLG, TRIP6, UBE4B, NIPBL, RANBP2, JMJD1C, BDP1, VDAC2, TMA16, RRP15, BRD3, SOX7, DENND2B, NAT10, MOB1A,
DDX3X, MCM2, TPX2, WDHD1, MYO18A, KRT6A, DVL3, FAM171A1, APTX, PNP, RCOR1, SCRIB, TSN, MYC, INCENP, LIMCH1, ROBO1, LAT, RND3, TNIK, JPT1, MINK1, LRIG3, WIPF1, PARP4,
CROCC, RAB40C, CGN, PLEK, AKTIP, KLF5, MAP3K11, LY75, ZNF638, MAST2, KCNMB4, BAIAP2L2, HSD17B4, SSRP1, ABHD11, PCYT1A, H2AC21, LBR, NFE2L2, CAMLG, SUGT1, TRIOBP, CEP128, GRIN1, KNG1,
KRT18, HASPIN, STAT1, ITPR3, NEB, GORAB, HIRIP3, EP400, STAB2, DENND4B, OSBPL1A, XPR1, ORAI1, PABPC1L2B, ELFN1, HECTD1, WDR47, KIAA1143, FCER1G, TICAM2, DIAPH3, H2AC19, DENND1B, BNIP3, CHCHD3,
MYH2, AKAP8, ATP2B2, ADCY2, PLEKHO1, IFI16, LRRFIP2, CYTH3, LRRFIP1, NCAPH2, KIF13A, BCL11B, ADCY9, GPR39, XRCC5, PACC1, SRSF2, CCDC85C, RGPD5, CA9, NKTR, STXBP1, SNTB2, CNOT2, CNTROB,
CDK12, SLTM, BRD2, DGKD, PUM1, PGAM1, FRK, SMTNL2, UIMC1, AP1M1, FUS, PPM1H, PTPRA, ARHGAP45, SMN1, ERBB2, SRC, DYRK2, EHMT2, HSPA8, PABPC1L2A, DDX50, APOBEC1, MAP7, STIL,
NF1, ULK1, FLNA, CENPT, CDK11A, FKBP15, PEX16, VDAC3, SF3B1, GNA15, CTTN, VDR, ANKRD50, DDX5, COIL, WDR11, ECE1, ARFGAP2, DOCK7, TREML1, PDCD6, SLC49A4, PEAR1, REEP2, ATP2B1,
CPSF7, RBM14, KCTD12, STT3B, WDR37, ASPM, PKP2, H2AC20, NUMBL, HNRNPA1, MARCKSL1, LRBA, ZKSCAN1, MYPN, H1-0, EFCAB14, ITPRID2, MAST4, TMF1, LDHA, CD5, BLVRA, NOC2L, BAG2, CTNND1,
ZFHX2, PA2G4, IQSEC1, INSR, ARAP3, HNRNPUL1, PPP1R16B, TP63, EPS8, SCYL1, CAVIN3, KCNQ1, ERC1, SLC3A2, MACC1, SOCS6, SYNM, RASIP1, TOPBP1, TNS1, SFPQ, PDXDC1, CARD11, OBI1, LAIR1,
SIPA1L1, SRSF8, NAB2, SOWAHD, GP1BA, DIAPH1, NOS3, TCF3, ARPC4, CDCA5, IRF2BP2, FARP2, TTN, UFD1, EEF2K, ATRIP, CFAP36, LLGL1, EEPD1, DAB2IP, LNPEP, CEP135, GSE1, MAPK15, ABCC4,
ATXN1L, TJP2, SACK1H, PRRT3, STK26, DBNL, AGMO, HSPA1A, CASP9, CDYL, FMNL3, CEP95, H2AC18, JAK1, RACGAP1, PDHA2, TRPM7, SNRK, PPP1R35, OBSCN, WASF1, CDC23, OGFR, MED19, CTNNA1,
RUNX1, SPTAN1, FAM169A, SLC6A9, RBL2, P4HB, XRN1, DLGAP4, TUBB8, CD6, KCNA5, ENO3, POLDIP3, WDR24, RIN1, DIDO1, MARCHF7, MAP3K3, RIPK1, C2CD3, MYCBP2, MASTL, ALDH18A1, TICRR, CENPF,
SPECC1, CTNNA2, ADCY5, TUBB3, GSK3A, FOXJ2, ATG9A, SUPT5H, DLG1, MKNK2, ARHGAP26, CDKN2A, TMOD1, PBX2, PDLIM2, TUBB4B, MPZ, FTO, TAF15, AHNAK, CLK3, NEK6, PDHA1, BORCS7, SORBS3,
JUP, PSAT1, DDR1, LGALSL, EPRS1, CDC42EP4, STX8, KIF2C, ZRSR2, UBXN1, SSBP3, ROCK1, BUB1, LIMA1, ALDOA, EPHB1, PLXNB2, SRRM2, HSPA1L, RET, HYCC2, PTDSS1, BORCS8, ANXA1, TPD52L2,
STX6, LDHC, NAP1L5, SEPHS1, STK38L, ULK3, TSC22D4, PGAM5, CKAP2, LTB4R, RANBP10, VPS13C, CEP55, AGTR1, SLC45A4, DOCK9, UTP15, MYOM1, HNRNPA2B1, PLG, HERC1, FERMT3, RFX7, CTNNB1, POU2F3,
NFATC1, MAD1L1, NAGK, NUMB, MYOM2, APC2, FN1, MAP2K1, CDCA7, RNF10, UBIAD1, HNRNPA0, GFI1, DOK3, LZTS2, UBAP1, CASKIN2, POLDIP2, VRK2, SLC12A8, MIER1, PRRC2B, UGP2, CLCN1, EXOC3L4,
RBM22, SSBP2, SNX11, FPR2, EIF4B, VAC14, TUBB4A, SEC16A, PABPC3, LDHB, NLRP3, RHOBTB3, CENPC, F2R, ERBIN, ZFHX4, SH3TC2, LMNA, FLNC, RGPD8, TUBB6, FYRD1, EPB41L2, NEDD4, CRTC3,
KDR, TRPM8, LZTS1, SH3RF2, DIS3L2, STK39, ZZEF1, DENND3, RPS11, NFATC4, TRAT1, CDC25B, CSNK1A1, MFF, EXOSC1, ARID2, LYST, GPATCH8, GCN1, CDC42EP1, PPP6R3, MARK3, LRP2, MYO3A, IRF4,
LLGL2, LDB1, SCAMP1, EZH2, ABLIM2, TNFRSF4, NR2F6, NTHL1, PASK, FYN, FAM135A, WNK1, RAD54L, SLC6A3, PHKG2, SRSF7, DOCK2, FHIP1B, SHB, RBBP6, PGK1, FAT1, STIM2, NES, CERT1,
VPS72, TGM1, FOXK1, SH3BP4, BABAM1, MAP7D2, ZNF79, POU2F1, LPAR2, PLEC, DDX59, REV3L, TYRO3, PKP3, DCK, PARD3, CDK13, SLAIN2, CCDC8, FAM110A, RBMXL1, SAMD14, USP31, ABCC5, MSL3,
PIMREG, CEP170B, PHIP, POU2F2, MAGED2, SP100, TMPO, NUP133, TTF2, NDE1, DISP1, DDX46, GSDMD, PIP4K2A, TUBB2A, DENND4A, HPS5, PSMD11, CENPK, CAMSAP2, MYCT1, ARPC4-TTLL3, TARDBP, CORO1B, ZNF592,
NSD1, ILF3, TP53, SV2B, CEP192, KDF1, CARHSP1, PALS1, ATAD2B, BAZ1A, CAMSAP3, KCNN4, SCNM1, TSTD1, FRMD4B, POLR1G, ARHGAP35, FSCN1, RING1, SYNPO, PDLIM4, SSH1, MYH3, LRCH2, ETS2,
CCT3, XRCC1, SMN2, MRE11, MKI67, IGFBP1, ATIC, FCHO1, PARVA, MYL9, RBM26, HYCC1, KIF2A, LCOR, TUBB, PLD1, AFAP1L2, MYH8, CDK16, CDR2L, ATP2B4, GANAB, BCCIP, FXYD1, ARCN1,
SPN, BUD23, PLEKHA5, TGM2, BCL9L, EEA1, CDCA3, JPH1, TRIP12, ATM, HNRNPA3, ARF1, ARVCF, SNTA1, SESN2, LUZP1, RASAL2, BORCS6, LMNB1, NPR1, NKX3-1, SUN2, RNF123, GTF3C1, AMPD2,
RSRC2, RAP1GAP, NOX5, RPS14, TFEB, PKP4, PTK2, RBM15
